Set: Euthyroid Goiter
Species: Homo sapiens
Database: Harmonizome dataset DisGeNET Gene-Disease Associations
Description: A goiter that is not associated with functional thyroid abnormalities. (Human Phenotype Ontology, HP_0009798)
Link: https://www.disgenet.org/browser/0/1/0/C0302859
Set type: disease
Association: gene-disease associations curated from genetic association studies
Measurement: genetic association by data aggregation from genome-wide association and other genetic association studies

Genes (7):
AMELX, DICER1, EYA1, KEAP1, SIX1, SLC26A4, TG
